Organism: Homo sapiens
Source: miEAA, miRTarBase mature

microRNAs (2):
- hsa-miR-10a-5p
- hsa-miR-296-3p

microRNA set: ADGRV1
